Organism: Homo sapiens
Source: Harmonizome dataset GDSC Cell Line Gene Expression Profiles
Set type: cell line
Association: gene-cell line associations by differential expression of gene across cell lines
Measurement: gene expression by microarray

High expression (122):
GPHN, VTI1B, PPP2R5E, EIF2S1, DLGAP5, POLD3, KAT5, MTHFD1, ZBTB25, KIAA0586, ZBTB1, EHD4, FAM168A, PSMA3, GTF2F2, RFC2, MED6, EDC3, WDR77, MNAT1, POLR1F, TNNT3, ACTR10, MAP2K4, TIMM9,
FBXO34, PIGH, PPM1A, MTERF1, AIMP2, CSTF1, GLE1, CDC6, RPA3, LRIG2, CWF19L1, BRMS1, SLC39A9, CYP1A1, POFUT1, MRPL48, MPDU1, OBP2A, CSN1S1, ANXA2P3, THAP12, VANGL1, GLRX3, HPSE, FOXE1,
AQR, ASH1L, ATP6V1D, MOCS3, SLC16A1, ANKMY2, CCNK, KPNA4, FNTB, KIF23, ITCH, SNX13, CDKN3, RTF1, SLC22A13, NCOA6, OXA1L, PALS1, DHX57, DIAPH2-AS1, ANGPTL3, RASAL2, CEP55, EXOC5, RIPK1,
CDC27, PDCD1, RASGRF1, LANCL2, ADK, MCC, KCNK2, SUSD6, DSG3, ATP8B3, PTHLH, NTRK2, CRYBB1, GPD2, CLPB, ARPC1A, AGPS, NUP42, ITGB8, BANF1, SPCS2, MRPL35, INCENP, POLR2J2, ANKRD2,
MTAP, SAMHD1, MTHFS, DLX6, CH25H, MRPL11, DHX35, NFS1, CYP26A1, LRRC8D, WDR73, SLC16A8, SCFD1, PTPN1, EXT2, ZNRD2, FRMD4B, PSMA5, CLCA2, SYNE2, ECT2, PPP1CA

Low expression (182):
DIP2A DGKD DNAI2 ZBTB22 ACAD10 CA11 RTN2 ANKZF1 LIAS WDTC1 ZNF14 ARVCF YJU2B SGCE LMBR1L TNFRSF17 FBXO31 ZNF701 SLC35E2A PKN1 CLEC4A DNAJC16 LONRF1 WRAP73 SLC25A14
C2CD2L HAUS5 FARP1 B3GALT2 RECQL4 MYH15 TTC3 RNF125 QTGAL CYP4F8 SYF2 NACC1 PLAGL1 AQP4 PPP6R1 NFATC1 RUFY3 AOC2 LRP5L ZNF442 PHC2 ASB6 CDH12 LONP1 MAFG
FLJ42627 ZDHHC11 JUND WDR13 GAR1 MCM3AP FASLG SIRT4 H4C1 PNPLA2 SLC49A3 SH2B1 ZBTB7A RANBP2 LRRFIP1 ST7L CYP2R1 UBXN6 RPS11 ANGPTL2 HDLBP AMH PYHIN1 TMEM94 UCN
RNF123 LIN37 MZF1 PRRC2A RRP8 MRAS ZNF444 CLDN15 ALPK1 SND1-IT1 NOL12 HGS FLJ21369 NRN1 G0S2 ARHGEF2 PCNT SHOX2 MS4A6A TNFRSF14 ZNF767P RPL37A DOCK4 GYG2 TTLL3
KLF1 COPS7B SLC4A8 DUSP8 LOC644450 ATP6V1G2 ZBTB17 MAEA RXRB MS4A1 SON MC1R MCOLN1 C1QTNF3 SERHL LRCH4 KLHL24 PTOV1 CDKN2D TGFB3 AHI1 GNA14 FFAR2 SERPINB9 USP4
POLG BANP TCP10L3 NBEA MINAR1 STX1A JMJD6 NADK TSPYL2 SNAP25 CDK3 BLTP1 GVINP1 RBPJ FOLR2 SLC22A14 LOC399491 TMC7 KIAA0232 ZNF280A NR1H4 HTRA2 AOC3 IL1RAPL1 LARS1
RPL41 ADAMTSL4 CUZD1 SLC16A6 UIMC1 CORT RPS4X ZNF614 GSTT1 SLC7A7 GCHFR C1QL1 GAK HOXB2 SPTB TNKS PAX1 AGPAT1 CCNG2 TAS2R1 PCGF1 POMT1 TRMT1 PKNOX1 MXI1
PRKY BCORL1 LZTS1 DNAI4 ACTR6 GPR183 MMP11

Set: HSC-4
A immortal human tongue-derived cell line cell that has the characteristics: Human tongue squamous cell carcinoma derived cell line. TKG0489 (Deposited from Tohoku Univ.). (Cell Line Ontology, CLO_0051567)
